Organism: Homo sapiens
Source: Harmonizome dataset HPO Gene-Disease Associations
Set type: phenotype
Association: gene-phenotype associations by mapping disease genes to disease phenotypes
Measurement: association by data aggregation

Genes (230):
B3GNT1 SAG CCDC22 PITX2 FAM161A ADAMTSL4 CYP1B1 CNGB1 MKS1 PROM1 EYS PAX6 FKTN CFAP418 VHL ACVR1 CDHR1 FSCN2 FBN1 MERTK GNAQ SUFU TGFB1 RP2 ARL6
NIPBL BUB1B CRB1 PYCR1 RRM2B RS1 ANTXR1 PDE6A NDP CLIP2 CPAP WT1 IMPG2 PEX12 COL4A1 TRIM32 COL2A1 SEMA4A COX7B CERKL PCARE POMT1 CEP290 PEX13 BBS1
HMX1 BAZ1B NR2E3 COL3A1 OCRL SMC1A PTCH2 ARL2BP POMT2 PEX3 AGK BDNF TREX1 CEP57 RAD21 XYLT1 BBS9 GTF2IRD1 FKRP LTBP2 ESCO2 BEST1 NLRP3 USH2A WDPCP
IMPDH1 CHST14 BBS10 ARSB PRCD DHDDS LZTFL1 PRPH2 SNRNP200 GJB3 VCAN BCOR IDH3B TBC1D20 RPE65 FGFR2 MASP1 NRL NF1 CRYBB3 OPTN NOD2 TUB NAA10 CNGA1
ATR SPATA7 ELN NTF4 GJB4 WFS1 CEP152 PEX16 TMEM98 ATRIP MAK DHCR7 HDAC8 GJA1 GTF2I CCBE1 IDUA KLHL7 PTPN22 FOXC1 GMPPB PCNT CRX RGR PIK3R1
LMX1B SH3PXD2B YAP1 PDE6G PEX14 MYOC ZNF513 RHO ZSWIM6 POMGNT2 BUB1 VSX1 ROM1 RDH12 ADAMTS10 PRPF6 RP9 B3GLCT CLRN1 ATOH7 BBS12 RECQL4 HCCS PLOD1 TOPORS
WDR36 PEX19 TBL2 WASHC5 BBS4 COL11A1 CHD7 PDE6B LIMK1 POMGNT1 LRAT SBF2 KIZ PEX2 NHS PTCH1 MFRP IFT27 RFC2 BBS7 SMC3 PTEN RASA1 TULP1 PEX1
ZNF469 PXDN PUS1 RBP3 DCN LARGE1 PRPF31 TWIST1 PRDM5 CBS SLC25A4 PEX26 OFD1 B3GALNT2 PRPF3 SLC7A14 ELP4 RXYLT1 ABCA4 RPGR CREBBP KIF11 PEX5 PEX6 GLIS3
CA4 RP1 RLBP1 CISD2 PEX10 CANT1 AKT1 NEK2 CRYAA SEMA3E ADAMTS17 YARS2 SLC4A4 CRPPA EBP MKKS BUB3 RNU4ATAC RBBP8 FAT4 PRPF8 PEX11B PRPF4 TTC8 B3GAT3
BBS5 CRYBA2 BBS2 GUCA1B POMK

Set: glaucoma
An ocular disease, occurring in many forms, having as its primary characteristics an unstable or a sustained increase in the intraocular pressure which the eye cannot withstand without damage to its structure or impairment of its function. The consequences of the increased pressure may be manifested in a variety of symptoms, depending upon type and severity, such as excavation of the optic disk, hardness of the eyeball, corneal anesthesia, reduced visual acuity, seeing of colored halos around lights, disturbed dark adaptation, visual field defects, and headaches. (Dictionary of Visual Science, 4th ed). Increased pressure in the eyeball due to obstruction of the outflow of aqueous humor. (Experimental Factor Ontology, EFO_0000516)
Link: http://compbio.charite.de/hpoweb/showterm?id=HP:0000501
